Organism: Mus musculus
Source: Mouse Genome Informatics, Mammalian Phenotype annotations of single-gene genotypes

Genes whose perturbation gives this phenotype (103):
- Adamdec1 (ADAM-like, decysin 1): Adamdec1<tm1Dgen>/Adamdec1<tm1Dgen> PMID:27226416
- Adar (adenosine deaminase, RNA-specific): Adar<em3Qwan>/Adar<em3Qwan> PMID:34332594
- Adora2b (adenosine A2b receptor): Adora2b<tm1Kra>/Adora2b<tm1Kra> PMID:16823489
- Arrb2 (arrestin, beta 2): Arrb2<tm1Rjl>/Arrb2<tm1Rjl> PMID:16378096
- Ash1l (ASH1 like histone lysine methyltransferase): Ash1l<Tn(pb-Act-RFP)1.AF0-180T25Zhu>/Ash1l<Tn(pb-Act-RFP)1.AF0-180T25Zhu> PMID:24012418
- Bag4 (BCL2-associated athanogene 4): Bag4<tm1Yeh>/Bag4<tm1Yeh> PMID:12748303
- C1qtnf4 (C1q and tumor necrosis factor related protein 4): C1qtnf4<em1Smoc>/C1qtnf4<em1Smoc> PMID:33080044
- C4bp (complement component 4 binding protein): C4bp<tm1Raw>/C4bp<tm1Raw> PMID:28542817
- Cav1 (caveolin 1, caveolae protein): Cav1<tm1Mls>/Cav1<tm1Mls> PMID:16982844
- Cebpb (CCAAT/enhancer binding protein beta): Cebpb<tm1Vpo>/Cebpb<tm1Vpo> PMID:7744000; Cebpb<tm2.1Acle>/Cebpb<tm2.1Acle> PMID:20047998
- Colgalt2 (collagen beta(1-O)galactosyltransferase 2): Colgalt2<tm1.1Hwei>/Colgalt2<tm1.1Hwei> PMID:30355948
- Crh (corticotropin releasing hormone): Crh<tm1Maj>/Crh<tm1Maj> PMID:11602623
- Ctsc (cathepsin C): Ctsc<tm1Ley>/Ctsc<tm1Ley> PMID:14966572
- Cxcr2 (C-X-C motif chemokine receptor 2): Cxcr2<tm1Mwm>/Cxcr2<tm1Mwm> PMID:8036519
- Cybb (cytochrome b-245, beta polypeptide): Cybb<tm1Din>/Cybb<tm1Din> PMID:27096368
- Cyrib (CYFIP related Rac1 interactor B): Cyrib<m1Ivdi>/Cyrib<m1Ivdi> PMID:31285585
- Dusp1 (dual specificity phosphatase 1): Dusp1<tm1Lex>/Dusp1<tm1Lex> PMID:16424221; Dusp1<tm1Brv>/Dusp1<tm1Brv> PMID:16380512
- Dusp11 (dual specificity phosphatase 11 (RNA/RNP complex 1-interacting)): Dusp11<Gt(BB0198)Wtsi>/Dusp11<Gt(BB0198)Wtsi> PMID:32796023
- Dusp22 (dual specificity phosphatase 22): Dusp22<tm1Tht>/Dusp22<tm1Tht> PMID:24714587
- Flt3 (FMS-like tyrosine kinase 3): Flt3<m1Btlr>/Flt3<m1Btlr> PMID:20457904
- Fos (Fos proto-oncogene, AP-1 transcription factor subunit): Fos<tm6.1Wag>/Fos<tm6.1Wag> PMID:21119595
- Foxp3 (forkhead box P3): Foxp3<tm1Tch>/Y PMID:16275384
- Ifng (interferon gamma): Ifng<tm1Ts>/Ifng<tm1Ts> PMID:9531602
- Ifngr1 (interferon gamma receptor 1): Ifngr1<tm1Agt>/Ifngr1<tm1Agt> PMID:21709234
- Il10 (interleukin 10): Il10<tm1Cgn>/Il10<tm1Cgn> PMID:18650318
- Il10ra (interleukin 10 receptor, alpha): Il10ra<tm1.2Jack>/Il10ra<tm1.2Jack> PMID:19941312
- Il1r1 (interleukin 1 receptor, type I): Il1r1<em1Qizh>/Il1r1<em1Qizh> PMID:37315560
- Il1r2 (interleukin 1 receptor, type II): Il1r2<tm1.2Mchc>/Il1r2<tm1.2Mchc> PMID:38329807
- Il1rn (interleukin 1 receptor antagonist): Il1rn<tm1Dih>/Il1rn<tm1Dih> PMID:10749768
- Il27ra (interleukin 27 receptor, alpha): Il27ra<tm1Mak>/Il27ra<tm1Mak> PMID:15004160
- Il6st (interleukin 6 signal transducer): Il6st<tm1Ern>/Il6st<tm1Ern> PMID:21148800
- Ing4 (inhibitor of growth family, member 4): Ing4<Gt(XG370)Byg>/Ing4<Gt(XG370)Byg> PMID:20534538
- Inpp5d (inositol polyphosphate-5-phosphatase D): Inpp5d<tm1Rkh>/Inpp5d<tm1Rkh> PMID:15831701; Inpp5d<tm1Dmt>/Inpp5d<tm1Dmt> PMID:21421839; Inpp5d<el20>/Inpp5d<el20> PMID:21421839; 1 more
- Irf1 (interferon regulatory factor 1): Irf1<tm1Cwe>/Irf1<tm1Cwe> PMID:9379011; Irf1<tm1Cwe>/Irf1<tm1Cwe> PMID:12807824
- Itgb2 (integrin beta 2): Itgb2<tm2Bay>/Itgb2<tm2Bay> PMID:9653089
- Itln1 (intelectin 1 (galactofuranose binding)): Itln1<em1Cya>/Itln1<em1Cya> PMID:29619269
- Lat2 (linker for activation of T cells family, member 2): Lat2<tm1Wz>/Lat2<tm1Wz> PMID:22308309
- Ldlr (low density lipoprotein receptor): Ldlr<tm1Her>/Ldlr<tm1Her> PMID:18410513
- Lepr (leptin receptor): Lepr<db>/Lepr<db> PMID:16373670
- Lif (leukemia inhibitory factor): Lif<tm1Stw>/Lif<tm1Stw> PMID:15702085
- Lrrc4c (leucine rich repeat containing 4C): Lrrc4c<tm1Lex>/Lrrc4c<tm1Lex>
- Lsm3 (LSM3 homolog, U6 small nuclear RNA and mRNA degradation associated): Lsm3<em1Caox>/Lsm3<em1Caox> PMID:29706547
- Lyn (Lyn proto-oncogene, Src family tyrosine kinase): Lyn<tm1Sor>/Lyn<tm1Sor> PMID:23940344
- Marchf2 (membrane associated ring-CH-type finger 2): Marchf2<em1Cnu>/Marchf2<em1Cnu> PMID:32935379
- Marchf5 (membrane associated ring-CH-type finger 5): Marchf5<tm1a(EUCOMM)Wtsi>/Marchf5<+> PMID:26246171
- Mavs (mitochondrial antiviral signaling protein): Mavs<tm1Aki>/Mavs<tm1Aki> PMID:20140199
- Mc4r (melanocortin 4 receptor): Mc4r<tm1Lowl>/Mc4r<tm1Lowl> PMID:21906580
- Mefv (Mediterranean fever): Mefv<tm5.1(MEFV)Chae>/Mefv<tm5.1(MEFV)Chae> PMID:21600797
- Mep1a (meprin 1 alpha): Mep1a<tm1Bond>/Mep1a<tm1Bond> PMID:19262505
- Mir122 (microRNA 122): Mir122<tm1.1Kgh>/Mir122<tm1.1Kgh> PMID:22820288; Mir122<tm1.1Apts>/Mir122<tm1.1Apts> PMID:22820290
- Mir146 (microRNA 146): Mir146<tm1.1Bal>/Mir146<tm1.1Bal> PMID:21555486; Mir146<tm2.1Bal>/Mir146<tm2.1Bal> PMID:21555486
- N4bp1 (NEDD4 binding protein 1): N4bp1<tm1.2Vmd>/N4bp1<tm1.2Vmd> PMID:32971525
- Nckap1l (NCK associated protein 1 like): Nckap1l<m1Iri>/Nckap1l<m1Iri> PMID:19015308
- Ncoa3 (nuclear receptor coactivator 3): Ncoa3<tm1Jxu>/Ncoa3<tm1Jxu> PMID:17349961
- Nfe2l2 (nuclear factor, erythroid derived 2, like 2): Nfe2l2<tm1Mym>/Nfe2l2<tm1Mym> PMID:18395094
- Nlrc3 (NLR family, CARD domain containing 3): Nlrc3<tm1Bhk>/Nlrc3<tm1Bhk> PMID:22863753
- Nlrp3 (NLR family, pyrin domain containing 3): Nlrp3<tm3.1Hhf>/Nlrp3<+> PMID:22558291
- Nlrx1 (NLR family member X1): Nlrx1<tm1Jpyt>/Nlrx1<tm1Jpyt> PMID:21703540
- Notch2 (notch 2): Notch2<tm1.1Hhtg>/Notch2<+> PMID:28856714
- Pcsk1 (proprotein convertase subtilisin/kexin type 1): Pcsk1<tm1Dfs>/Pcsk1<tm1Dfs> PMID:22396549
- Pomc (pro-opiomelanocortin-alpha): Pomc<tm1Low>/Pomc<tm1Low> PMID:12458044
- Prf1 (perforin 1 (pore forming protein)): Prf1<tm1Sdz>/Prf1<tm1Sdz> PMID:15069016
- Procr (protein C receptor, endothelial): Procr<tm1.1Pcl>/Procr<tm1.1Pcl> PMID:26045607
- Psmb10 (proteasome (prosome, macropain) subunit, beta type 10): Psmb10<Tub6>/Psmb10<Tub6> PMID:29654304
- Ptpn6 (protein tyrosine phosphatase, non-receptor type 6): Ptpn6<me-B2>/Ptpn6<me-B2> PMID:21435452
- Rab27a (RAB27A, member RAS oncogene family): Rab27a<ash>/Rab27a<ash> PMID:23160464
- Ramp1 (receptor (calcitonin) activity modifying protein 1): Ramp1<tm1.1Tsuj>/Ramp1<tm1.1Tsuj> PMID:17923674
- Rdur (RIG-I dependent antiviral response regulator RNA): Rdur<em1Jiche>/Rdur<em1Jiche> PMID:34054851
- Rhbdd3 (rhomboid domain containing 3): Rhbdd3<tm1Caox>/Rhbdd3<tm1Caox> PMID:23610400
- Rnf122 (ring finger protein 122): Rnf122<em1Caox>/Rnf122<em1Caox> PMID:27506794
- Rubcn (RUN domain and cysteine-rich domain containing, Beclin 1-interacting protein): Rubcn<em1Dgre>/Rubcn<em1Dgre> PMID:27096368
- Scarb1 (scavenger receptor class B, member 1): Scarb1<tm1.1Thh>/Scarb1<tm1.1Thh> PMID:16964311
- Sectm1a (secreted and transmembrane 1A): Sectm1a<em1Gcfa>/Sectm1a<em1Gcfa> PMID:32170929
- Sh3bp2 (SH3-domain binding protein 2): Sh3bp2<tm1.1Ics>/Sh3bp2<tm1.1Ics> PMID:25705883
- Siglece (sialic acid binding Ig-like lectin E): Siglece<tm1.1(SIGLEC16)Avrk>/Siglece<tm1.1(SIGLEC16)Avrk> PMID:28100677
- Sirt3 (sirtuin 3): Sirt3<tm1.1Fwa>/Sirt3<tm1.1Fwa> PMID:21856199
- Smg1 (SMG1 nonsense mediated mRNA decay associated PI3K related kinase): Smg1<Gt(AG0297)Wtsi>/Smg1<+> PMID:23277562
- Smpdl3b (sphingomyelin phosphodiesterase, acid-like 3B): Smpdl3b<tm1a(EUCOMM)Wtsi>/Smpdl3b<tm1a(EUCOMM)Wtsi> PMID:26095358
- Snrnp40 (small nuclear ribonucleoprotein 40 (U5)): Snrnp40<em1Btlr>/Snrnp40<swp> PMID:31427773
- Sod1 (superoxide dismutase 1, soluble): Sod1<tm1Leb>/Sod1<tm1Leb> PMID:25036096
- Stk38 (serine/threonine kinase 38): Stk38<tm1Xen>/Stk38<tm1Xen> PMID:25981615
- Stx11 (syntaxin 11): Stx11<tm1.2Ics>/Stx11<tm1.2Ics> PMID:23160464
- Tbc1d23 (TBC1 domain family, member 23): Tbc1d23<Gt(BA0556)Wtsi>/Tbc1d23<Gt(BA0556)Wtsi> PMID:22312129
- Tbk1 (TANK-binding kinase 1): Tbk1<tm1.1Lex>/Tbk1<tm1.1Lex> PMID:20651301
- Tfpi2 (tissue factor pathway inhibitor 2): Tfpi2<tm1Dgen>/Tfpi2<tm1Dgen> PMID:30254643
- Thbd (thrombomodulin): Thbd<tm1Wlr>/Thbd<tm1Wlr> PMID:11557684
- Timd4 (T cell immunoglobulin and mucin domain containing 4): Timd4<tm1Kuch>/Timd4<tm1Kuch> PMID:27096368
- Tlr4 (toll-like receptor 4): Tlr4<Lps-d>/Tlr4<Lps-d> PMID:8982246
- Tlr7 (toll-like receptor 7): Tlr7<em2Anu>/Tlr7<+> PMID:35477763; Tlr7<em2Anu>/Y PMID:35477763
- Tmem106a (transmembrane protein 106A): Tmem106a<em1Cheyy>/Tmem106a<em1Cheyy> PMID:33006758
- Tnfaip8 (tumor necrosis factor, alpha-induced protein 8): Tnfaip8<Gt(IST13629C1)Tigm>/Tnfaip8<Gt(IST13629C1)Tigm> PMID:25948814
- Tnfaip8l2 (tumor necrosis factor, alpha-induced protein 8-like 2): Tnfaip8l2<tm1Yhcn>/Tnfaip8l2<tm1Yhcn> PMID:18455983
- Trafd1 (TRAF type zinc finger domain containing 1): Trafd1<tm1Ayos>/Trafd1<tm1Ayos> PMID:18849341
- Trem2 (triggering receptor expressed on myeloid cells 2): Trem2<em2Bwef>/Trem2<em2Bwef> PMID:28559417
- Trim38 (tripartite motif-containing 38): Trim38<tm1(KOMP)Vlcg>/Trim38<tm1(KOMP)Vlcg> PMID:26392463
- Trim8 (tripartite motif-containing 8): Trim8<tm1Hbsh>/Trim8<tm1Hbsh> PMID:28747347
- Trp53 (transformation related protein 53): Trp53<tm1.2Awbr>/Trp53<tm1.2Awbr> PMID:21411755
- U90926 (cDNA sequence U90926): U90926<em1Dnkv>/U90926<em1Dnkv> PMID:36705532
- Ube2s (ubiquitin-conjugating enzyme E2S): Ube2s<tm1.1Smoc>/Ube2s<tm1.1Smoc> PMID:32814047
- Usp18 (ubiquitin specific peptidase 18): Usp18<ity9>/Usp18<ity9> PMID:20693420
- Usp49 (ubiquitin specific peptidase 49): Usp49<em1Gpt>/Usp49<em1Gpt> PMID:30943264
- Wwp2 (WW domain containing E3 ubiquitin protein ligase 2): Wwp2<tm1.1Yyiw>/Wwp2<tm1.1Yyiw> PMID:23479606
- Zg16 (zymogen granule protein 16): Zg16<tm1Lex>/Zg16<tm1Lex> PMID:27849619

Phenotype: increased circulating interleukin-6 level
increase in the amount in the blood of a cytokine that stimulates the growth and differentiation of B-cells and is also a growth factor for hybridomas and plasmacytomas, and is produced by many different cells including T-cells, monocytes and fibroblasts
Identifier: MP:0008596
Synonyms: increased circulating B cell stimulatory factor-2 level; increased circulating B-cell differentiation factor level; increased circulating B-cell differentiation factor-2 level; increased circulating B-cell stimulatory factor 2 level; increased circulating B-cell stimulatory factor-2 level; increased circulating BSF-2 level
Parent terms: is a abnormal circulating interleukin-6 level; is a increased circulating interleukin level
